Organism: Canis lupus familiaris
Source: Gene Ontology annotations
Aspect: biological process
Evidence codes: IEA electronic annotation

Genes annotated directly (1):
- RALA (RAS like proto-oncogene A): involved in, IEA

Further genes annotated to more specific terms (2):
- NAXE (NAD(P)HX epimerase)
- PTPRC (protein tyrosine phosphatase receptor type C)

GO term: membrane raft localization
Any process in which membrane rafts are transported to, or maintained in, a specific location. Membrane rafts are small (10-200 nm), heterogeneous, highly dynamic, sterol- and sphingolipid-enriched membrane domains that compartmentalize cellular processes.
Identifier: GO:0051665
Synonyms: establishment and maintenance of membrane raft localization; lipid raft localization; membrane raft localisation
Parent terms: is a localization within membrane
Child terms with annotated genes: membrane raft distribution (2); plasma membrane raft localization (1)
